non-syndromic X-linked intellectual disability 72
Caenorhabditis elegans, Alliance of Genome Resources disease annotations

A non-syndromic X-linked intellectual disability that has material basis in hemizygous mutation in the RAB39B gene on chromosome Xq28.

Identifier: DOID:0112059
Synonyms: INTELLECTUAL DISABILITY, X-LINKED 72; MRX72; XLID72; X-linked intellectual developmental disorder 72; X-linked mental retardation 72
Parent terms: is a non-syndromic X-linked intellectual disability; is a X-linked recessive disease
Evidence codes: IEA electronic annotation

Associated genes (1):
- rab-39 (Ras-related protein rab-39): implicated via orthology, IEA based on RAB39B (Hsa), Rab39b (Mmu)
